thymus epithelium morphogenesis (GO:0097536)
Homo sapiens, miEAA, GO Annotations indirect mature

microRNAs (8):
- hsa-miR-143-3p
- hsa-miR-3688-5p
- hsa-miR-409-5p
- hsa-miR-4666a-5p
- hsa-miR-4708-5p
- hsa-miR-4770
- hsa-miR-576-3p
- hsa-miR-6088
